Phenotype: utilization of carbon source: absent (palmitoleic acid)
Species: Saccharomyces cerevisiae S288C
Database: Saccharomyces Genome Database phenotype annotations
Parent terms: is a utilization of carbon source: absent

Genes whose perturbation gives this phenotype (1):
- NMT1 (glycylpeptide N-tetradecanoyltransferase NMT1): conditional, classical genetics, permissive temperature (22°C), unable to grow in the presence of palmitoleic acid at temperatures between 22 and 37 deg C PMID:4590462
